# GW843682X (GSK-PLK1 Compound 2)

Organism: Homo sapiens
Source: DSigDB
Evidence: kinase inhibitor profiling, MRC panel

Targets (9):
- AURKB (aurora kinase B): 3.0% of control activity at 10.00uM
- BRSK1 (BR serine/threonine kinase 1): 7.0% of control activity at 10.00uM
- MAPK15 (mitogen-activated protein kinase 15): 13.0% of control activity at 10.00uM
- NUAK1 (NUAK family kinase 1): 9.0% of control activity at 1.00uM; 7.0% of control activity at 10.00uM
- PKN2 (protein kinase N2): 12.0% of control activity at 10.00uM
- PLK1 (polo like kinase 1): 7.0% of control activity at 0.10uM; 5.0% of control activity at 1.00uM; 4.0% of control activity at 10.00uM
- RIPK2 (receptor interacting serine/threonine kinase 2): 14.0% of control activity at 10.00uM
- SIK2 (salt inducible kinase 2): 14.0% of control activity at 10.00uM
- STK3 (serine/threonine kinase 3): 12.0% of control activity at 10.00uM
